Organism: Caenorhabditis elegans
Source: WormBase anatomy annotations

Genes expressed here (1):
- dig-1 (Mesocentin): WBPaper00028377

Structure: SM2R.p
post-embryonic cell of pedigree SM2R.p
Identifier: WBbt:0007331
Parent terms: is a post-embryonic cell
